Organism: Mus musculus
Source: Mouse Genome Informatics, Mammalian Phenotype annotations of single-gene genotypes

Genes whose perturbation gives this phenotype (99):
- Pthlh (parathyroid hormone-like peptide): Pthlh<tm1Hmk>/Pthlh<tm1Hmk> PMID:11994406; Pthlh<tm1Hmk>/Pthlh<tm1Hmk> PMID:8314082; Pthlh<tm1Fbe>/Pthlh<tm1Fbe> PMID:14751559
- Hspg2 (perlecan (heparan sulfate proteoglycan 2)): Hspg2<tm1Nid>/Hspg2<tm1Nid> PMID:10545953; Hspg2<tm1Ref>/Hspg2<tm1Ref> PMID:10579729
- Gdf5 (growth differentiation factor 5): Gdf5<brp>/Gdf5<brp> PMID:908358
- Rgs10 (regulator of G-protein signalling 10): Rgs10<tm1Ypl>/Rgs10<tm1Ypl> PMID:17626792
- Sfn (stratifin): Sfn<Er>/Sfn<Er> PMID:479550; Sfn<Er>/Sfn<Er> PMID:16239341
- Fgfr3 (fibroblast growth factor receptor 3): Fgfr3<tm1.1Iwa>/Fgfr3<+> PMID:11406607; Fgfr3<tm4.1Cxd>/Fgfr3<+> PMID:11406607; Fgfr3<tm4.1Cxd>/Fgfr3<+> PMID:10861287
- Sumf1 (sulfatase modifying factor 1): Sumf1<Gt(RST760)Byg>/Sumf1<Gt(RST760)Byg> PMID:17360554
- Wdr4 (WD repeat domain 4): Wdr4<em1Bcgen>/Wdr4<em1Bcgen> PMID:39255038
- Zeb1 (zinc finger E-box binding homeobox 1): Zeb1<tm2Yhi>/Zeb1<tm2Yhi> PMID:9389660
- Acan (aggrecan): Acan<cmd-Bc>/Acan<cmd-Bc>
- Gusb (glucuronidase, beta): Gusb<tm1Sly>/Gusb<tm1Sly> PMID:12403825; Gusb<tm4Sly>/Gusb<tm4Sly> PMID:12700165; Gusb<mps>/Gusb<mps>; 2 more
- Pax8 (paired box 8): Pax8<tm1Pgr>/Pax8<tm1Pgr> PMID:17932107
- Nos3 (nitric oxide synthase 3, endothelial cell): Nos3<tm1Weo>/Nos3<tm1Weo> PMID:9843834
- Acp5 (acid phosphatase 5, tartrate resistant): Acp5<tm1Ahdm>/Acp5<tm1Ahdm> PMID:8898228; Acp5<tm1Ahdm>/Acp5<+> PMID:8898228
- Nsdhl (NAD(P) dependent steroid dehydrogenase-like): Nsdhl<Bpa-1H>/Nsdhl<+> PMID:6682087
- smc (spondylo-metaphyseal chondrodysplasia): smc/smc
- Cilk1 (ciliogenesis associated kinase 1): Cilk1<tm1a(KOMP)Mbp>/Cilk1<tm1a(KOMP)Mbp> PMID:24853502; Cilk1<tm1.1Zfu>/Cilk1<tm1.1Zfu> PMID:28380258
- Slc35d1 (solute carrier family 35 (UDP-glucuronic acid/UDP-N-acetylgalactosamine dual transporter), member D1): Slc35d1<tm1Hko>/Slc35d1<tm1Hko> PMID:17952091
- Trip11 (thyroid hormone receptor interactor 11): Trip11<m1Mawa>/Trip11<m1Mawa> PMID:20089971
- Csf1 (colony stimulating factor 1 (macrophage)): Csf1<op>/Csf1<op> PMID:1262696
- Irf6 (interferon regulatory factor 6): Irf6<tm1Mjd>/Irf6<tm1Mjd> PMID:17041603
- Wnt5a (WNT family member 5A): Wnt5a<tm1Amc>/Wnt5a<tm1Amc> PMID:10021340; Wnt5a<tm1Amc>/Wnt5a<tm1Amc> PMID:19577771
- Chuk (conserved helix-loop-helix ubiquitous kinase): Chuk<tm1Aki>/Chuk<tm1Aki> PMID:10195895; Chuk<tm1Ver>/Chuk<tm1Ver> PMID:10346820
- Dyrk2 (dual-specificity tyrosine phosphorylation regulated kinase 2): Dyrk2<tm1.1Kyos>/Dyrk2<tm1.1Kyos> PMID:32758357
- Vps25 (vacuolar protein sorting 25): Vps25<m1Lis>/Vps25<m1Lis> PMID:25373905
- Col27a1 (collagen, type XXVII, alpha 1): Col27a1<tm1.2Rpbh>/Col27a1<tm1.2Rpbh> PMID:22206015
- Prkg2 (protein kinase, cGMP-dependent, type II): Prkg2<tm1Pfe>/Prkg2<tm1Pfe> PMID:8953039
- Bpnt2 (3'(2'), 5'-bisphosphate nucleotidase 2): Bpnt2<Gt(KST245)Byg>/Bpnt2<Gt(KST245)Byg> PMID:18539921; Bpnt2<Gt(RST634)Byg>/Bpnt2<Gt(RST634)Byg> PMID:18695242; Bpnt2<tm1.2Aros>/Bpnt2<tm1.2Aros> PMID:30865697
- Fos (Fos proto-oncogene, AP-1 transcription factor subunit): Fos<tm1Wag>/Fos<tm1Wag> PMID:1465144
- Col2a1 (collagen, type II, alpha 1): Col2a1<tm1Prc>/Col2a1<tm1Prc> PMID:7590256; Col2a1<tm1Prc>/Col2a1<+> PMID:7590256; Col2a1<Dmm>/Col2a1<Dmm> PMID:7276808; 7 more
- Kdm6b (KDM1 lysine (K)-specific demethylase 6B): Kdm6b<tm1.1Cdcn>/Kdm6b<tm1.1Cdcn> PMID:25587042
- Pkdcc (protein kinase domain containing, cytoplasmic): Pkdcc<tm1Hssk>/Pkdcc<tm1Hssk> PMID:19097194; Pkdcc<tm1.1Mask>/Pkdcc<tm1.1Mask> PMID:19465597; Pkdcc<tm1Belo>/Pkdcc<tm1Belo> PMID:21553379
- Dll3 (delta like canonical Notch ligand 3): Dll3<pu-2J>/Dll3<pu-2J>
- Twist1 (twist basic helix-loop-helix transcription factor 1): Twist1<Ska10>/Twist1<Ska10> PMID:15030764
- pad (paddle): pad/pad
- can (cartilage anomaly): can/can PMID:5548212
- Fmn1 (formin 1): Fmn1<ld-3J>/Fmn1<ld-3J>
- Hoxd12 (homeobox D12): Hoxd12<m1Hsj>/Hoxd12<m1Hsj> PMID:19108020
- Satb2 (special AT-rich sequence binding protein 2): Satb2<tm1(cre)Vit>/Satb2<tm1(cre)Vit> PMID:16960803
- Thra (thyroid hormone receptor alpha): Thra<tm2Jas>/Thra<tm2Jas> PMID:17327419
- am (amputated): am/am
- Ptcra (pre T cell antigen receptor alpha): pta/pta PMID:15548583
- Foxc1 (forkhead box C1): Foxc1<ch>/Foxc1<ch> PMID:25808752
- Chst11 (carbohydrate sulfotransferase 11): Chst11<Gt(PT-1)1Wran>/Chst11<Gt(PT-1)1Wran> PMID:16079159
- Il6st (interleukin 6 signal transducer): Il6st<tm1Kish>/Il6st<tm1Kish> PMID:14617570
- Pedm41: Pedm41/Pedm41<+>
- Comp (cartilage oligomeric matrix protein): Comp<tm1Mbri>/Comp<tm1Mbri> PMID:17588960
- Nppc (natriuretic peptide type C): Nppc<lbab>/Nppc<lbab> PMID:17439653
- Fgf9 (fibroblast growth factor 9): Fgf9<Eks>/Fgf9<Eks> PMID:12140681
- Prrx1 (paired related homeobox 1): Prrx1<tm1Jfm>/Prrx1<tm1Jfm> PMID:18198333
- Creb3l2 (cAMP responsive element binding protein 3-like 2): Creb3l2<tm1Kaim>/Creb3l2<tm1Kaim> PMID:19767744
- Tcirg1 (T cell, immune regulator 1, ATPase, H+ transporting, lysosomal V0 protein A3): Tcirg1<tm1Ypl>/Tcirg1<tm1Ypl> PMID:10581033
- abn: abn/abn
- Arsb (arylsulfatase B): Arsb<tm1Cptr>/Arsb<tm1Cptr> PMID:8710849; Arsb<m1J>/Arsb<m1J>
- Evx2 (even-skipped homeobox 2): Evx2<tm1Ddu>/Evx2<tm1Ddu> PMID:8978698
- Ddr2 (discoidin domain receptor family, member 2): Ddr2<tm1.1(cre/Esr1*)Rcow>/Ddr2<tm1.1(cre/Esr1*)Rcow> PMID:24993042
- Tshr (thyroid stimulating hormone receptor): Tshr<hyt>/Tshr<hyt> PMID:17932107
- Ror2 (receptor tyrosine kinase-like orphan receptor 2): Ror2<tm1Gdy>/Ror2<tm1Gdy> PMID:10700181; Ror2<Tn(pb-ZG-s)1.1Mrc>/Ror2<Tn(pb-ZG-s)1.1Mrc> PMID:17572674; Ror2<tm1.2Meg>/Ror2<tm1.2Meg> PMID:22343533
- Evc2 (EvC ciliary complex subunit 2): Evc2<tm1.1Vlrp>/Evc2<tm1.1Vlrp> PMID:23026747; Evc2<tm1.1Mis>/Evc2<tm1.1Mis> PMID:26219237
- Shh (sonic hedgehog signaling molecule): Shh<Dsh>/Shh<Dsh> PMID:8270769; Shh<tm1Chg>/Shh<tm1Chg> PMID:23644062
- Evc (EvC ciliary complex subunit 1): Evc<tm1Jago>/Evc<tm1Jago> PMID:17660199
- Adamtsl2 (ADAMTS-like 2): Adamtsl2<stb>/Adamtsl2<stb> PMID:5713631
- Clcn7 (chloride channel, voltage-sensitive 7): Clcn7<tm1Tjj>/Clcn7<tm1Tjj> PMID:11207362; Clcn7<tm2Tjj>/Clcn7<tm2Tjj> PMID:11207362
- Lrp6 (low density lipoprotein receptor-related protein 6): Lrp6<tm1.2Cjz>/Lrp6<tm1.2Cjz> PMID:19653321
- Prkar1a (protein kinase, cAMP dependent regulatory, type I, alpha): Prkar1a<tm1.1Geno>/Prkar1a<+> PMID:27589370
- Chsy1 (chondroitin sulfate synthase 1): Chsy1<tm1Lex>/Chsy1<tm1Lex> PMID:22280990
- Kdf1 (keratinocyte differentiation factor 1): Kdf1<shd>/Kdf1<shd> PMID:24075906
- Col1a1 (collagen, type I, alpha 1): Col1a1<m1Btlr>/Col1a1<m1Btlr> PMID:28916811
- tch (tich): tch/tch PMID:2040451
- Tnnt3 (troponin T3, skeletal, fast): Tnnt3<tm2a(KOMP)Wtsi>/Tnnt3<+> PMID:23775847
- Ano6 (anoctamin 6): Ano6<tm1Avor>/Ano6<tm1Avor> PMID:22936354; Ano6<Gt(RRF355)Byg>/Ano6<Gt(RRF355)Byg> PMID:22936354
- Runx2 (runt related transcription factor 2): Runx2<tm1Kish>/Runx2<tm1Kish> PMID:9182763
- Ppib (peptidylprolyl isomerase B): Ppib<Gt(RST139)Byg>/Ppib<Gt(RST139)Byg> PMID:24968150
- Matn3 (matrilin 3): Matn3<tm1Mbri>/Matn3<tm1Mbri> PMID:17517694
- Wdr11 (WD repeat domain 11): Wdr11<Gt(Ayu21-KBW205)Imeg>/Wdr11<Gt(Ayu21-KBW205)Imeg> PMID:29263200
- Prickle1 (prickle planar cell polarity protein 1): Prickle1<tm1.2Asw>/Prickle1<tm1.2Asw> PMID:25190059
- Ifitm5 (interferon induced transmembrane protein 5): Ifitm5<em1Pmof>/Ifitm5<+> PMID:29174564
- Gli3 (GLI-Kruppel family member GLI3): Gli3<tm1Urt>/Gli3<tm1Urt> PMID:11978771
- Trp63 (transformation related protein 63): Trp63<tm3Aam>/Trp63<tm3Aam> PMID:23775923; Trp63<tm3.1Aam>/Trp63<tm3.1Aam> PMID:23775923; Trp63<tm3.2Aam>/Trp63<tm3.2Aam> PMID:23775923
- Pds5b (PDS5 cohesin associated factor B): Pds5b<tm1Jmi>/Pds5b<tm1Jmi> PMID:17652350
- Sp8 (trans-acting transcription factor 8): Sp8<tm1Aman>/Sp8<tm1Aman> PMID:14597661
- Tnfrsf11a (tumor necrosis factor receptor superfamily, member 11a, NFKB activator): Tnfrsf11a<tm1Imx>/Tnfrsf11a<tm1Imx> PMID:10500098
- Nog (noggin): Nog<tm1Amc>/Nog<tm1Amc> PMID:9585504; Nog<tm1Amc>/Nog<tm1Amc> PMID:11330864
- Thrb (thyroid hormone receptor beta): Thrb<tm1Olc>/Thrb<tm1Olc> PMID:17327419
- Pth1r (parathyroid hormone 1 receptor): Pth1r<tm1Hmk>/Pth1r<tm1Hmk> PMID:8662561
- Donson (downstream neighbor of SON): Donson<em1Anpj>/Donson<em1Anpj> PMID:37590370
- Gas1 (growth arrest specific 1): Gas1<tm2Fan>/Gas1<tm2Fan> PMID:17504940
- Ryk (receptor-like tyrosine kinase): Ryk<tm1Stac>/Ryk<tm1Stac> PMID:10932185
- Gnpat (glyceronephosphate O-acyltransferase): Gnpat<tm1Just>/Gnpat<tm1Just> PMID:12874108
- Mia3 (MIA SH3 domain ER export factor 3): Mia3<tm1Lex>/Mia3<tm1Lex> PMID:21606205
- Gli2 (GLI-Kruppel family member GLI2): Gli2<tm1Alj>/Gli2<tm1Alj> PMID:9006072
- Sc5d (sterol-C5-desaturase): Sc5d<tm1Fdp>/Sc5d<tm1Fdp> PMID:12812989; Sc5d<N224K>/Sc5d<N224K>
- Ihh (Indian hedgehog): Ihh<tm1Amc>/Ihh<tm1Amc> PMID:10465785
- Mmp14 (matrix metallopeptidase 14 (membrane-inserted)): Mmp14<tm1Ktry>/Mmp14<tm1Ktry> PMID:10737763
- Csgalnact1 (chondroitin sulfate N-acetylgalactosaminyltransferase 1): Csgalnact1<tm1.1Migar>/Csgalnact1<tm1.1Migar> PMID:20812917
- Csf1r (colony stimulating factor 1 receptor): Csf1r<tm1Ers>/Csf1r<tm1Ers> PMID:11756160
- Cdkn1c (cyclin dependent kinase inhibitor 1C): Cdkn1c<tm1Bbd>/Cdkn1c<tm1Bbd> PMID:9136926; Cdkn1c<tm1Bbd>/Cdkn1c<+> PMID:9136926
- Tmem53 (transmembrane protein 53): Tmem53<em1Ikeg>/Tmem53<em1Ikeg> PMID:33824347
- Npr2 (natriuretic peptide receptor 2): Npr2<cn>/Npr2<cn> PMID:5713631

Further genes annotated to more specific terms (25):
- Atf2 (activating transcription factor 2)
- Hdac8 (histone deacetylase 8)
- Recql4 (RecQ protein-like 4)
- Elovl4 (ELOVL fatty acid elongase 4)
- Rgsc216
- Zbtb16 (zinc finger and BTB domain containing 16)
- Flnb (filamin, beta)
- Pbx4 (pre B cell leukemia homeobox 4)
- Pcsk5 (proprotein convertase subtilisin/kexin type 5)
- Dh (dominant hemimelia)
- Rspo2 (R-spondin 2)
- Gena346
- Tbx3 (T-box 3)
- Cyp26b1 (cytochrome P450, family 26, subfamily b, polypeptide 1)
- Tnni2 (troponin I, skeletal, fast 2)
- Wnt7a (WNT family member 7A)
- Pitx1 (paired-like homeodomain transcription factor 1)
- Nubp2 (nucleotide binding protein 2)
- Phex (phosphate regulating endopeptidase homolog, X-linked)
- cby (chubby)
- Gy (gyro deletion region)
- Cyp51 (cytochrome P450, family 51)
- Ripk4 (receptor-interacting serine-threonine kinase 4)
- Xylt1 (xylosyltransferase 1)
- Col11a1 (collagen, type XI, alpha 1)

Phenotype: short limbs
reduced average length of the extremities
Identifier: MP:0000547
Synonyms: brachymelia; decreased limb length; reduced limb length
Parent terms: is a abnormal limb morphology
Child terms with annotated genes: micromelia (7); rhizomelic limb (3); decreased distal limb length (2); short forelimb (13); short hindlimb (15)
